Organism: Homo sapiens
Source: CellMarker 2.0
Tissue: Blood vessel
Condition: normal

Marker genes (3):
- CD200 (CD200 molecule): review (PMID 33745018)
- CD63 (CD63 molecule): review (PMID 33745018)
- EHD4 (EH domain containing 4): review (PMID 33745018)

Cell type: Portal vein epithelial cell, Blood vessel
Papers: Angiodiversity and organotypic functions of sinusoidal endothelial cell. Angiogenesis 2021 (PMID 33745018)
